Relations of Homo sapiens CCDC74B in MSigDB transcription factor motif sets, through Pathway Commons

CCDC74B has its expression controlled by RFX1; SP1.